# congenital ptosis

Organism: Homo sapiens
Source: Rat Genome Database disease ontology annotations
Evidence codes: IAGP association of genotype and phenotype

A ptosis characterized by superior eyelid drop present at birth.

Genes annotated directly (8):
- CDH23 (cadherin related 23): IAGP from ClinVar PMID:18429043
- CHD8 (chromodomain helicase DNA binding protein 8): IAGP from ClinVar PMID:25741868
- KMT2A (lysine methyltransferase 2A): IAGP from ClinVar
- MYH10 (myosin heavy chain 10): IAGP from ClinVar
- PDCD10 (programmed cell death 10): IAGP from ClinVar PMID:15543491
- RAB3GAP1 (RAB3 GTPase activating protein catalytic subunit 1): IAGP from ClinVar
- RTN2 (reticulon 2): IAGP from ClinVar PMID:25741868
- SETD5 (SET domain containing 5): IAGP from ClinVar; IAGP from ClinVar PMID:25741868

Further genes annotated to more specific terms (1):
- ZFHX4 (zinc finger homeobox 4)

Identifier: DOID:0060261
Synonyms: hereditary congenital ptosis
Parent terms: is a ptosis; is a physical disorder
Child terms with annotated genes: hereditary congenital ptosis 1 (1)
